Organism: Mus musculus
Source: Gene Ontology annotations
Aspect: biological process
Evidence codes: IMP mutant phenotype

Genes annotated directly (2):
- Notch1 (notch 1): acts upstream of or within, IMP (regulates epithelial cell proliferation involved in prostate gland development) PMID:16360140
- Shh (sonic hedgehog signaling molecule): acts upstream of or within, IMP (regulates epithelial cell proliferation involved in prostate gland development) PMID:12221011

Further genes annotated to more specific terms (9):
- Apc (APC, WNT signaling pathway regulator)
- Ctnnb1 (catenin beta 1)
- Wdr77 (WD repeat domain 77)
- Ar (androgen receptor)
- Serpinf1 (serine (or cysteine) peptidase inhibitor, clade F, member 1)
- Cdkn1b (cyclin dependent kinase inhibitor 1B)
- Stk11 (serine/threonine kinase 11)
- Eaf2 (ELL associated factor 2)
- Nkx3-1 (NK3 homeobox 1)

GO term: regulation of epithelial cell proliferation involved in prostate gland development
Any process that modulates the rate, frequency or extent of epithelial cell proliferation that contributes to the progression of the prostate gland over time.
Identifier: GO:0060768
Parent terms: is a regulation of epithelial cell proliferation
Regulates: regulates epithelial cell proliferation involved in prostate gland development
Child terms with annotated genes: positive regulation of epithelial cell proliferation involved in prostate gland development (3); negative regulation of epithelial cell proliferation involved in prostate gland development (7)
